CCNK (Homo sapiens): relations recorded in curated interaction databases

CCNK interacts with ACTC1 (BioGRID) [PMID 30890647]; ALG13 (BioGRID) [PMID 29395067]; AR (BioGRID) [PMID 33640491]; ATG16L1 (BioGRID) [PMID 30196744]; ATXN1 (IntAct/BioGRID) [PMID 16713569, 32814053]; BARD1 (BioGRID) [PMID 22990118]; BHLHE40 (IntAct/BioGRID) [PMID 25416956]; BRD4 (DIP/BioGRID) [PMID 26659056, 32416067]; CCDC85B (IntAct/BioGRID) [PMID 16189514]; CDC73 (IntAct/DIP) [PMID 26659056]; CDK1 (BioGRID) [PMID 26344197]; CDK12 (IntAct/DIP/BioGRID) [PMID 22939629, 26344197, 26659056, 26748711, 32804079, 35271311 and 1 more]; CDK13 (IntAct/BioGRID) [PMID 26186194, 26748711, 28514442, 32707033, 33961781, 35271311 and 1 more]; CDK16 (IntAct) [PMID 22184064]; CDK18 (IntAct/BioGRID) [PMID 16189514, 32296183]; CDK5 (BioGRID) [PMID 36736316]; CDK9 (BioGRID) [PMID 10574912, 36736316]; CEP76 (IntAct/BioGRID) [PMID 16189514]; CTR9 (IntAct/DIP) [PMID 26659056]; CYSRT1 (IntAct/BioGRID) [PMID 32296183]; DDB1 (BioGRID) [PMID 32494016, 32804079]; DDIT4L (IntAct/BioGRID) [PMID 32296183]; DDRGK1 (BioGRID) [PMID 32807901]; DDX23 (BioGRID) [PMID 34079125]; DHX8 (BioGRID) [PMID 34079125].
CCNK interacts with DOT1L (BioGRID) [PMID 35850772]; DVL3 (IntAct/BioGRID) [PMID 16189514]; EFEMP2 (IntAct/BioGRID) [PMID 16189514]; ELAVL1 (BioGRID) [PMID 19322201]; ESR1 (IntAct/BioGRID) [PMID 31527615]; ESR2 (BioGRID) [PMID 29509190]; EZH2 (BioGRID) [PMID 27634302]; FAM168B (IntAct/BioGRID) [PMID 32296183]; FKBP6 (IntAct/BioGRID) [PMID 16189514]; FZR1 (BioGRID) [PMID 33306668]; HDLBP (BioGRID) [PMID 36244648]; HECTD1 (BioGRID) [PMID 29511261]; HECW2 (BioGRID) [PMID 24163370]; HERC2 (BioGRID) [PMID 29511261]; HIVEP1 (BioGRID) [PMID 32296183]; HMG20A (IntAct/BioGRID) [PMID 16189514]; HNRNPA1 (BioGRID) [PMID 34079125]; HNRNPH1 (IntAct/BioGRID) [PMID 32296183]; HNRNPH2 (IntAct/BioGRID) [PMID 32296183]; HOMEZ (BioGRID) [PMID 32296183]; HOXA1 (IntAct/BioGRID) [PMID 32296183]; HSFY1 (IntAct/BioGRID) [PMID 32296183]; HSFY2 (IntAct/BioGRID) [PMID 32296183]; KCNRG (IntAct/BioGRID) [PMID 16189514]; KPNB1 (IntAct/BioGRID) [PMID 26496610].
CCNK interacts with KRTAP13-2 (IntAct/BioGRID) [PMID 32296183]; KRTAP19-6 (IntAct/BioGRID) [PMID 32296183]; KRTAP19-7 (IntAct/BioGRID) [PMID 32296183]; KRTAP4-12 (IntAct/BioGRID) [PMID 16189514]; KRTAP6-2 (IntAct/BioGRID) [PMID 32296183]; KRTAP8-1 (IntAct/BioGRID) [PMID 32296183]; LZTS2 (IntAct/BioGRID) [PMID 25416956]; MEN1 (BioGRID) [PMID 35850772]; MMS19 (BioGRID) [PMID 22678362]; MYC (BioGRID) [PMID 30415952, 35013218]; MYCL (IntAct/BioGRID) [PMID 32296183]; NAA40 (BioGRID) [PMID 33916271]; NDC80 (IntAct/BioGRID) [PMID 25416956]; NECAB2 (BioGRID) [PMID 16189514]; NUP50 (BioGRID) [PMID 35831314]; OXER1 (IntAct/BioGRID) [PMID 32296183]; PAF1 (IntAct/DIP) [PMID 26659056]; PARD6B (IntAct/BioGRID) [PMID 26496610]; PAXIP1 (BioGRID) [PMID 22990118]; PIN1 (IntAct/BioGRID) [PMID 16055720, 26748711]; POLR1C (IntAct/BioGRID) [PMID 32296183]; POLR2A (IntAct/DIP/BioGRID) [PMID 9632813, 26659056, 26748711]; POU6F2 (IntAct/BioGRID) [PMID 32296183]; PRKN (BioGRID) [PMID 35256949]; PRR20A (BioGRID) [PMID 32296183].
CCNK interacts with PRR20B (BioGRID) [PMID 32296183]; PRR20C (BioGRID) [PMID 32296183]; PRR20D (IntAct/BioGRID) [PMID 32296183]; PRR20E (BioGRID) [PMID 32296183]; RAD18 (BioGRID) [PMID 31076518]; RAD50 (IntAct/BioGRID) [PMID 30021884]; RAF1 (BioGRID) [PMID 36244648]; RBPMS (IntAct/BioGRID) [PMID 16189514, 25416956]; RBX1 (BioGRID) [PMID 32804079]; RFX6 (IntAct/BioGRID) [PMID 16189514]; RHOXF2 (IntAct/BioGRID) [PMID 16189514]; RIGI (BioGRID) [PMID 32513696]; RNPS1 (IntAct/BioGRID) [PMID 26496610]; RUNX1 (IntAct/BioGRID) [PMID 28533407, 32296183]; RXRB (IntAct/BioGRID) [PMID 26496610]; SETD1A (BioGRID) [PMID 29474905]; SNRNP70 (BioGRID) [PMID 29802200]; SOX2 (BioGRID) [PMID 34732716]; STX11 (IntAct/BioGRID) [PMID 16189514]; TLE5 (IntAct/BioGRID) [PMID 25416956, 32296183]; TLK2 (IntAct) [PMID 33323470]; TRIM25 (BioGRID) [PMID 29117863]; TRIM67 (BioGRID) [PMID 36215168]; TSC22D4 (IntAct/BioGRID) [PMID 16189514]; USHBP1 (IntAct/BioGRID) [PMID 16189514].
CCNK interacts with USP54 (IntAct/BioGRID) [PMID 32296183]; XRCC6 (BioGRID) [PMID 30585729]; YWHAQ (BioGRID) [PMID 35271311]; ZNF446 (IntAct/BioGRID) [PMID 32296183]; ZRANB1 (BioGRID) [PMID 35944360].
CCNK is in a complex with CDK12 (IntAct) [PMID 14681455]; CDK13 (IntAct) [PMID 14681455]; CDK9 (CORUM) [PMID 10574912].